microRNA set: CBFA2T2
Species: Homo sapiens
Database: miEAA, TransmiR Transcription factors precursor

microRNAs (5):
- hsa-mir-135b
- hsa-mir-219a-2
- hsa-mir-4726
- hsa-mir-4734
- hsa-mir-6759
